# PMC5312537 F6

Organism: Homo sapiens
Source: Enrichr library PFOCR Pathways 2023
Set type: genes read from a pathway figure of a published paper
Resource: https://pfocr.wikipathways.org/

Genes (11):
- ALDOA (aldolase, fructose-bisphosphate A)
- FBP1 (fructose-bisphosphatase 1)
- G6PD (glucose-6-phosphate dehydrogenase)
- G6PDX
- GAPDH (glyceraldehyde-3-phosphate dehydrogenase)
- GAPDH-PS15
- GPD1 (glycerol-3-phosphate dehydrogenase 1)
- GPD2 (glycerol-3-phosphate dehydrogenase 2)
- PFKP (phosphofructokinase, platelet)
- TALDO1 (transaldolase 1)
- TKT (transketolase)

Study: PMC5312537
